# CDK3

Organism: Homo sapiens
Source: Enrichr library KEA 2015
Set type: substrates of a kinase
Resource: http://amp.pharm.mssm.edu/Enrichr

Genes (13):
- ATF1 (activating transcription factor 1)
- CAAP1 (caspase activity and apoptosis inhibitor 1)
- CABLES1 (Cdk5 and Abl enzyme substrate 1)
- CDK3 (cyclin dependent kinase 3)
- GLCCI1 (glucocorticoid induced 1)
- JUN (Jun proto-oncogene, AP-1 transcription factor subunit)
- KCTD15 (potassium channel tetramerization domain containing 15)
- KIR3DL1 (killer cell immunoglobulin like receptor, three Ig domains and long cytoplasmic tail 1)
- LIN9 (lin-9 DREAM MuvB core complex component)
- RB1 (RB transcriptional corepressor 1)
- SLC4A10 (solute carrier family 4 member 10)
- TFCP2 (transcription factor CP2)
- YLPM1 (YLP motif containing 1)
